Organism: Mus musculus
Source: Alliance of Genome Resources disease annotations
Evidence codes: IEA electronic annotation

Associated genes (1):
- Smoc2 (SPARC related modular calcium binding 2): implicated via orthology, IEA based on SMOC2 (Hsa)

Disease: dentin dysplasia type IA
A dentin dysplasia characterized by oligodontia, microdontia with very globular and malformed teeth and incisal notches, taurodontism of the molar teeth, and short roots that has material basis in homozygous mutation in the SMOC2 gene on chromosome 6q27.
Identifier: DOID:0070704
Synonyms: atypical dentin dysplasia due to SMOC2 deficiency; DENTIN DYSPLASIA, SHIELDS TYPE I; dentin dysplasia type 1; dentin dysplasia type I; DENTIN DYSPLASIA, TYPE IA; dentin dysplasia type I, with extreme microdontia and misshapen teeth
Parent terms: is a autosomal recessive disease; is a dentin dysplasia
